microRNA set: regulation of membrane repolarization (GO:0060306)
Species: Homo sapiens
Database: miEAA, GO Annotations indirect mature

microRNAs (251):
hsa-miR-548a-5p, hsa-miR-5011-5p, hsa-miR-423-5p, hsa-miR-4665-5p, hsa-miR-765, hsa-miR-30a-5p, hsa-miR-21-5p, hsa-miR-4426, hsa-miR-548n, hsa-miR-5698, hsa-miR-133b, hsa-miR-4781-3p, hsa-miR-3977, hsa-miR-548d-5p, hsa-miR-4540, hsa-miR-548s, hsa-miR-4446-3p, hsa-miR-6734-5p, hsa-miR-548l, hsa-miR-1-3p, hsa-miR-128-3p, hsa-miR-3187-3p, hsa-miR-4516, hsa-miR-149-5p, hsa-miR-5693,
hsa-miR-4487, hsa-miR-335-5p, hsa-miR-4691-3p, hsa-miR-142-3p, hsa-miR-4748, hsa-let-7b-5p, hsa-miR-6872-3p, hsa-miR-509-3-5p, hsa-miR-221-3p, hsa-miR-4647, hsa-miR-1288-3p, hsa-miR-625-5p, hsa-miR-4723-5p, hsa-miR-8085, hsa-miR-548ar-5p, hsa-miR-569, hsa-miR-3662, hsa-miR-3133, hsa-miR-92b-3p, hsa-miR-4478, hsa-miR-548y, hsa-miR-122b-5p, hsa-miR-8068, hsa-miR-6831-5p, hsa-miR-2467-3p,
hsa-miR-6870-5p, hsa-miR-4695-3p, hsa-miR-4779, hsa-miR-1303, hsa-miR-548aq-5p, hsa-miR-484, hsa-miR-6509-5p, hsa-miR-30c-2-3p, hsa-miR-30e-3p, hsa-miR-548k, hsa-miR-656-3p, hsa-miR-6505-5p, hsa-miR-548h-5p, hsa-miR-4701-5p, hsa-miR-548ay-5p, hsa-miR-548w, hsa-miR-5186, hsa-miR-302a-5p, hsa-miR-212-3p, hsa-miR-5681b, hsa-miR-194-3p, hsa-miR-1276, hsa-miR-548b-3p, hsa-miR-548g-5p, hsa-miR-203b-3p,
hsa-miR-4257, hsa-miR-323a-5p, hsa-miR-5190, hsa-miR-4498, hsa-miR-26a-5p, hsa-miR-548az-5p, hsa-miR-6807-5p, hsa-miR-100-5p, hsa-miR-377-5p, hsa-miR-1266-3p, hsa-miR-548bb-5p, hsa-miR-769-5p, hsa-miR-4710, hsa-miR-4418, hsa-miR-548ap-5p, hsa-miR-1468-3p, hsa-miR-3924, hsa-miR-597-3p, hsa-miR-1257, hsa-miR-6504-3p, hsa-miR-548j-5p, hsa-miR-331-5p, hsa-miR-5087, hsa-miR-411-5p, hsa-miR-1827,
hsa-miR-28-5p, hsa-miR-4464, hsa-miR-133a-3p, hsa-miR-586, hsa-miR-3173-3p, hsa-miR-3929, hsa-miR-548f-5p, hsa-miR-548ak, hsa-miR-196a-5p, hsa-miR-4505, hsa-miR-4731-5p, hsa-miR-34a-5p, hsa-miR-4755-3p, hsa-miR-583, hsa-miR-548ab, hsa-miR-4797-3p, hsa-miR-193b-5p, hsa-miR-6878-5p, hsa-miR-8054, hsa-miR-329-5p, hsa-miR-637, hsa-miR-6511a-5p, hsa-miR-1205, hsa-miR-3646, hsa-miR-4433b-3p,
hsa-miR-4687-3p, hsa-miR-548c-5p, hsa-miR-31-5p, hsa-miR-558, hsa-miR-182-3p, hsa-miR-4311, hsa-miR-4768-3p, hsa-miR-4711-3p, hsa-miR-7974, hsa-miR-6891-5p, hsa-miR-3184-5p, hsa-miR-1233-5p, hsa-miR-328-3p, hsa-miR-1910-3p, hsa-miR-7850-5p, hsa-miR-152-5p, hsa-miR-4725-3p, hsa-miR-30a-3p, hsa-miR-6778-5p, hsa-miR-588, hsa-miR-5787, hsa-miR-4695-5p, hsa-miR-5194, hsa-miR-548ae-5p, hsa-miR-203a-5p,
hsa-miR-24-3p, hsa-miR-200c-5p, hsa-miR-6788-5p, hsa-miR-4722-5p, hsa-miR-6086, hsa-miR-1296-5p, hsa-miR-3139, hsa-miR-5703, hsa-miR-548x-5p, hsa-miR-5001-5p, hsa-miR-320a-3p, hsa-miR-7843-3p, hsa-miR-4662b, hsa-miR-762, hsa-miR-708-5p, hsa-miR-483-5p, hsa-miR-548as-5p, hsa-miR-6758-5p, hsa-miR-873-5p, hsa-miR-5010-5p, hsa-miR-4281, hsa-miR-190a-3p, hsa-miR-1914-3p, hsa-miR-4716-5p, hsa-miR-548b-5p,
hsa-miR-19b-3p, hsa-miR-4786-3p, hsa-miR-650, hsa-miR-7855-5p, hsa-miR-548o-5p, hsa-miR-196b-5p, hsa-miR-877-3p, hsa-miR-548i, hsa-miR-4468, hsa-miR-10b-3p, hsa-miR-6783-5p, hsa-miR-548aj-5p, hsa-miR-7158-3p, hsa-miR-559, hsa-miR-33a-3p, hsa-miR-2053, hsa-miR-7-1-3p, hsa-miR-4276, hsa-miR-4786-5p, hsa-miR-7106-5p, hsa-miR-6806-5p, hsa-miR-6731-5p, hsa-miR-509-5p, hsa-miR-6738-5p, hsa-miR-548av-5p,
hsa-miR-5581-3p, hsa-miR-6838-3p, hsa-miR-4445-5p, hsa-miR-376c-3p, hsa-miR-5192, hsa-miR-6124, hsa-miR-4492, hsa-let-7e-5p, hsa-miR-4775, hsa-miR-653-5p, hsa-miR-19a-3p, hsa-miR-9-5p, hsa-miR-548aw, hsa-miR-3612, hsa-miR-4495, hsa-miR-6085, hsa-miR-30c-1-3p, hsa-miR-613, hsa-miR-3160-3p, hsa-miR-1286, hsa-miR-93-3p, hsa-miR-665, hsa-miR-4525, hsa-miR-548t-5p, hsa-miR-651-3p,
hsa-miR-548ad-5p, hsa-miR-6832-5p, hsa-miR-876-3p, hsa-miR-6780b-5p, hsa-miR-7111-5p, hsa-miR-186-5p, hsa-miR-4264, hsa-miR-203a-3p, hsa-miR-3927-3p, hsa-miR-4434, hsa-miR-4271, hsa-miR-6825-5p, hsa-miR-4435, hsa-miR-32-3p, hsa-miR-7-5p, hsa-miR-548au-5p, hsa-miR-1253, hsa-miR-409-3p, hsa-miR-550a-3p, hsa-miR-6814-5p, hsa-miR-548am-5p, hsa-miR-206, hsa-miR-1275, hsa-miR-5002-5p, hsa-miR-197-3p,
hsa-miR-192-5p
